Organism: Mus musculus
Source: Enrichr library miRTarBase 2017
Set type: experimentally supported targets of a microRNA
Resource: http://mirtarbase.mbc.nctu.edu.tw/

Genes (68):
- Agpat5 (1-acylglycerol-3-phosphate O-acyltransferase 5)
- Ank1 (ankyrin 1, erythroid)
- Armc2 (armadillo repeat containing 2)
- Asap2 (ArfGAP with SH3 domain, ankyrin repeat and PH domain 2)
- Bhlha15 (basic helix-loop-helix family, member a15)
- Bloc1s6 (biogenesis of lysosomal organelles complex-1, subunit 6, pallidin)
- C12ORF66
- C15ORF41
- Cd38 (CD38 antigen)
- Chst3 (carbohydrate sulfotransferase 3)
- Ddr2 (discoidin domain receptor family, member 2)
- Dkk1 (dickkopf WNT signaling pathway inhibitor 1)
- Dlc1 (deleted in liver cancer 1)
- Dmbx1 (diencephalon/mesencephalon homeobox 1)
- Dnajc1 (DnaJ heat shock protein family (Hsp40) member C1)
- Drc5 (dynein regulatory complex subunit 5)
- Edem2 (ER degradation enhancer, mannosidase alpha-like 2)
- Eif4e2 (eukaryotic translation initiation factor 4E member 2)
- Epas1 (endothelial PAS domain protein 1)
- Faim2 (Fas apoptotic inhibitory molecule 2)
- Fam161b (family with sequence similarity 161, member B)
- Fmo5 (flavin containing monooxygenase 5)
- Gadl1 (glutamate decarboxylase-like 1)
- Homez (homeodomain leucine zipper-encoding gene)
- Iars1 (isoleucyl-tRNA synthetase 1)
- Ifi204 (interferon activated gene 204)
- Kcnj2 (potassium inwardly-rectifying channel, subfamily J, member 2)
- KIAA0408
- Kynu (kynureninase)
- Lyrm7 (LYR motif containing 7)
- Matcap1 (microtubule associated tyrosine carboxypeptidase 1)
- Mrc2 (mannose receptor, C type 2)
- Mylk4 (myosin light chain kinase family, member 4)
- Myo5a (myosin VA)
- Nab2 (Ngfi-A binding protein 2)
- Ncam1 (neural cell adhesion molecule 1)
- Nf2 (neurofibromin 2)
- Nhsl2 (NHS like 2)
- Padi2 (peptidyl arginine deiminase, type II)
- Pla2g4f (phospholipase A2, group IVF)
- Ppp2r2c (protein phosphatase 2, regulatory subunit B, gamma)
- Prkca (protein kinase C, alpha)
- Prkce (protein kinase C, epsilon)
- Prrx1 (paired related homeobox 1)
- Qki (quaking, KH domain containing RNA binding)
- Rasgrp1 (RAS guanyl releasing protein 1)
- Rgs20 (regulator of G-protein signaling 20)
- Rpusd2 (RNA pseudouridylate synthase domain containing 2)
- Rrm2b (ribonucleotide reductase M2 B (TP53 inducible))
- S1pr3 (sphingosine-1-phosphate receptor 3)
- Six2 (sine oculis-related homeobox 2)
- Slc25a42 (solute carrier family 25, member 42)
- Slc25a5 (solute carrier family 25 (mitochondrial carrier, adenine nucleotide translocator), member 5)
- Srd5a3 (steroid 5 alpha-reductase 3)
- Srgap3 (SLIT-ROBO Rho GTPase activating protein 3)
- St8sia1 (ST8 alpha-N-acetyl-neuraminide alpha-2,8-sialyltransferase 1)
- St8sia3 (ST8 alpha-N-acetyl-neuraminide alpha-2,8-sialyltransferase 3)
- Thada (thyroid adenoma associated)
- Trim67 (tripartite motif-containing 67)
- Tyw3 (tRNA-yW synthesizing protein 3 homolog (S. cerevisiae))
- Ubap2 (ubiquitin-associated protein 2)
- Ube2v2 (ubiquitin-conjugating enzyme E2 variant 2)
- Vamp5 (vesicle-associated membrane protein 5)
- Vav1 (vav guanine nucleotide exchange factor 1)
- Xpo7 (exportin 7)
- Zcchc9 (zinc finger, CCHC domain containing 9)
- Zfhx3 (zinc finger homeobox 3)
- ZNF780B

Gene set: mmu-miR-741-3p
